Organism: Homo sapiens
Source: PTMsigDB
Category: kinase substrate sites from in vitro kinase-to-phosphosite screens

Substrates and sites (157):
- ABRAXAS2: S280
- ACLY: S481
- ACOX1: S26
- ADD3: S645
- AFAP1: S264; S265; S668
- AHCTF1: S1283
- AHNAK: S41
- APC: S999; S2434
- ARHGEF16: S191
- ARHGEF18: S575
- ARID1A: S363
- ATF2 (activating transcription factor 2): T71
- ATF7: T53
- ATP1A1: S722
- ATXN2L: S589; S111; S423
- C2CD5: T278
- CAMSAP2: S1292
- CAPZB (capping actin protein of muscle Z-line subunit beta): S207
- CBL: S900
- CCDC86 (coiled-coil domain containing 86): S102; S113
- CD2BP2: S194
- CDC123: S299
- CDC42BPB: S1693
- CDC5L (cell division cycle 5 like): T385; T396
- CLASP1: T1071
- CTSB (cathepsin B): S216
- CTTN: S418
- DARS1: S249
- DBNL (drebrin like): S232
- DDX39A: S25
- DDX39B: T187
- DHX38: T117
- DIDO1: S1030
- DPF2: T176
- DTL: T429
- DUT: S99; T95
- DYNC1LI1: S207
- DYNC1LI2: S117
- EIF2A: T493
- EIF3D: S259
- EIF4A2: T159
- EPRS1 (glutamyl-prolyl-tRNA synthetase 1): S885; S886
- ERBIN: S660
- FAM120A: T945
- FHOD1 (formin homology 2 domain containing 1): S498
- FLAD1: S466
- FLNA: S1459; S1533; S2311; S2319; S1630; S2502
- FLNB: S2094; S1433
- GAK: S377
- GAN: S174
- GATAD2A: S114
- GATAD2B: S135
- GRIPAP1: S624
- H1-4: T18
- HDGF: S165
- HERC2: S1588
- HMGCS1: S495
- HNRNPK: S260
- HNRNPL: S101
- HSP90B1: S552
- JPT2: S75; S97
- KIF21A: S1239
- KPNA2: S62
- KPNA6: S6
- LARP1: T226
- LASP1: T104
- LIMCH1: S908
- LMNB1: S23; T575
- MACF1: S2956
- MADD: S1189
- MAP4: T571
- MAP7: S63
- MAPK1IP1L: S15
- MARCKS: S27
- MARK2 (microtubule affinity regulating kinase 2): S585
- MCM2: S27
- MCM3: T722
- METTL16: S498
- MIOS: S766
- MLF2: S238
- MPZL1: S86
- MRPL14: S49
- MSH6: S292
- MTA2: S435
- MTRR: S171
- MTUS1: S1210
- NCAPH: S81
- NCOR1: S172
- NEK9: S868; S869
- NFIC: S290; S310
- NHERF1: S280
- NIFK: T238
- NIPBL: S318
- NOP2: S728
- NOP58: S514
- NPM1: S70
- NUDCD3: S340
- NUDT9: S71
- NUFIP2: S629
- NUMA1: T2000
- NUP107: S11
- OGFR: S378
- OXCT1: S170
- PABIR1: S143; S147
- PAFAH1B1 (platelet activating factor acetylhydrolase 1b regulatory subunit 1): S109
- PALLD (palladin, cytoskeletal associated protein): S484
- PALM: S116
- PARD3: S728
- PCM1: S69
- PDCD2L: S20
- PDLIM1: S130
- PDZD8: S989; S967
- PFKM (phosphofructokinase, muscle): S636
- PHF6: S120; S121
- PI4K2A (phosphatidylinositol 4-kinase type 2 alpha): S51
- POLR1G: S285
- POLR2A: S1913; S1920; S1878; T1885
- PPA1: S250
- PPID: S5
- PPP4R2: S169
- PRKCSH: S439
- PSMF1: S152; S153
- PSMG1: S165
- RAI1 (retinoic acid induced 1): S345
- RANBP10: S309; S313
- RANBP2: T1144
- RPS5: S142
- RRM1: S559
- SERBP1: S234
- SHMT2: T399
- SKIC2: S245
- SNRPC: S17; S19
- SNTB1 (syntrophin beta 1): S87
- SNW1: S232; S234
- SORBS3: S188
- SPAG9: T572
- SRRM2 (serine/arginine repetitive matrix 2): S1658
- STRN: S324
- SUGT1: S249
- SUPT5H: T802
- SVIL: S494
- TBC1D10B: T152
- TERF2IP: S203
- TLE3: T259
- TLN1: S423
- TOMM70: S91
- TRAP1: S515
- TRIOBP: S183
- TSSC4: S79
- TST: S38
- TXNRD1: T413
- UBR4: S181
- VIRMA (vir like m6A methyltransferase associated): S1579
- YAP1: T119
- YTHDF2: S39
- ZC3H13: S877
- ZC3H18: S613

Kinase: CDK5-CDK5R1p35
